# sodium channel complex

Organism: Homo sapiens
Source: Harmonizome dataset GO Cellular Component Annotations 2015
Set type: cellular component

An ion channel complex through which sodium ions pass. (Gene Ontology, GO_0034706)

Genes (17):
- SCN8A (sodium voltage-gated channel alpha subunit 8)
- SCN7A (sodium voltage-gated channel alpha subunit 7)
- SCN1B (sodium voltage-gated channel beta subunit 1)
- SCNN1A (sodium channel epithelial 1 subunit alpha)
- SCN4A (sodium voltage-gated channel alpha subunit 4)
- SCNN1G (sodium channel epithelial 1 subunit gamma)
- SCN9A (sodium voltage-gated channel alpha subunit 9)
- SCN2B (sodium voltage-gated channel beta subunit 2)
- SCN2A (sodium voltage-gated channel alpha subunit 2)
- SCN3B (sodium voltage-gated channel beta subunit 3)
- SCN5A (sodium voltage-gated channel alpha subunit 5)
- SCN11A (sodium voltage-gated channel alpha subunit 11)
- SCNN1B (sodium channel epithelial 1 subunit beta)
- SCN10A (sodium voltage-gated channel alpha subunit 10)
- SCN3A (sodium voltage-gated channel alpha subunit 3)
- SCN4B (sodium voltage-gated channel beta subunit 4)
- SCN1A (sodium voltage-gated channel alpha subunit 1)

Link: http://amigo.geneontology.org/amigo/term/GO:0034706
